Gene set: Metabolism of steroids
Species: Homo sapiens
Database: Harmonizome dataset Reactome Pathways 2024
Link: https://reactome.org/PathwayBrowser/#/R-HSA-8957322
Set type: pathway
Association: protein-pathway associations from curated pathways
Measurement: association by literature curation

Genes (154):
CYP8B1, OSBPL2, CYP46A1, FDX2, SREBF1, SCAP, HMGCR, NFYC, SP1, STARD5, POMC, CYP17A1, GC, SEC24A, STARD3NL, HSD17B4, SEC24C, ALB, EBP, ABCB11, HSD17B2, HSD3B7, TBL1X, SLC10A2, FASN,
SLC51A, ACACB, INSIG1, NSDHL, ACOT8, GPAM, LHB, CYP19A1, UBE2I, OSBPL6, RAN, PIAS4, SLC27A5, INSIG2, ACACA, ACAT2, SCP2, BAAT, SRD5A2, TBL1XR1, MTF1, PPARA, TM7SF2, CYP24A1, SLC51B,
OSBPL3, SAR1B, SEC24D, OSBPL9, SEC23A, SLC10A1, KPNB1, OSBPL7, SREBF2, SLCO1A2, HSD17B1, ACOX2, CYP7B1, HELZ2, AMACR, STARD4, FDPS, FDXR, NFYA, SLCO1B1, DHCR7, STARD6, CREBBP, SMARCD3, MSMO1,
TSPOAP1, LGMN, TSPO, AKR1C2, LDLRAP1, IDI2, GGPS1, SQLE, FDX1, DHCR24, HSD17B12, CYP51A1, SRD5A3, SUMO2, HSD3B2, NCOA1, CYP11A1, CYP39A1, IDI1, NFYB, ABCC3, CYP27B1, FDFT1, SCD, ARV1,
AKR1C4, MVD, HSD3B1, STS, SERPINA6, AKR1B1, SRD5A1, CH25H, SC5D, AKR1C3, LRP2, CYP7A1, OSBP, HSD17B14, FABP6, CHD9, RXRA, MBTPS2, CARM1, MED1, MVK, CYP2R1, AKR1C1, SEC24B, TGS1,
LBR, STARD3, AKR1D1, NCOA2, HSD17B3, NR1H4, STAR, SLCO1B3, NCOA6, HSD11B2, CYP21A2, OSBPL1A, HSD17B11, PLPP6, SLC27A2, ELOVL6, HSD11B1, PMVK, CYP27A1, LSS, CGA, CYP11B2, MBTPS1, VDR, HSD17B7,
HMGCS1, CUBN, CYP11B1, AKR1B15
